C32
Homo sapiens, Harmonizome dataset CCLE Cell Line Gene CNV Profiles

Set type: cell line
Association: gene-cell line associations by copy number variation of gene across cell lines
Measurement: copy number variation by microarray

High copy number (1366):
LMNA RGS2 NOBOX MIR4735 MIR1278 GLRX2 RO60 UCHL5 MRPS33 MIR490 WDR91 SLC13A4 STMP1 FAM180A CYREN TMEM140 NDUFB2 NDUFB2-AS1 ADCK2 CLEC2L AGK KDM7A-DT MTPN LUZP6 KLRG2
FMC1 STRA8 HIPK2 MIR4468 NUP205 PRSS37 OR9A4 CHRM2 KIAA1549 ZC3HAV1L KDM7A LOC349160 CLEC5A TAS2R4 TAS2R5 TAS2R3 TAS2R38 SSBP1 AGBL3 WEE2 DENND11 WEE2-AS1 PIP DENND2A LOC100129148
LUC7L2 FMC1-LUC7L2 ZC3HAV1 AKR1B1 MKRN1 TBXAS1 CNOT4 RAB19 BPGM SLC35B4 SLC37A3 AKR1B10 AKR1B15 LRGUK OR2A5 OR2F1 FLJ40288 OR2F2 OR6B1 MOXD2P OR2A25 OR2A2 OR2A12 OR2A14 TAS2R40
TMEM139 CASP2 GSTK1 LOC93432 EXOC4 MTRNR2L6 PRSS1 CALD1 OR6V1 OR6W1P PLXNA4 PTPRC TAS2R41 FAM131B ZYX TAS2R60 EPHA1 ATP6V1G3 CLCN1 TSPAN33 SMO AHCYL2 LOC407835 TPI1P2 TNPO3
FDPSP2 DTX2 SRRM3 HSPB1 YWHAG SSC4D ZP3 POMZP3 SOFU1 KEL TRPV5 OR9A2 EPHB6 TRPV6 LOC100130880 CREB3L2 PTN HSPA6 DGKI FCGR3A FCGR2A GIMAP6 GIMAP1 GIMAP5 TMEM176A
TMEM176B GIMAP1-GIMAP5 MIR3907 AOC1 CRYGN WDR86-AS1 GBX1 WDR86 KCNH2 ABCB8 ASIC3 TMUB1 FASTK MIR671 ASB10 ABCF2 SMARCD3 CHPF2 NUB1 AGAP3 CDK5 SLC4A2 ATG9B RHEB PRKAG2-AS1
NOS3 PRKAG2 UBN2 MIR548F4 F13B ASPM CUL1 LOC728743 RARRES2 REPIN1 LINC00996 ZNF775 LRRC61 ZBED10P GIMAP8 GIMAP4 GIMAP7 RGS1 RGS21 RGS13 STRIP2 TPK1 BRINP3 PTGS2 PLA2G4A
PODXL KCNT2 IFT56 CNPY1 EN2 RPS10P7 INSIG1 MIR1231 PAXIP1 PAXIP1-DT PAXIP1-AS2 MIR5191 HTR5A-AS1 NAV1 TMEM213 ATP6V0A4 SVOPL TRIM24 SHISA4 TIMM17A IPO9 LMOD1 ELF3 HTR5A GPR37L1
TUBA8 PTPN7 ARL8A SHH RNPEP ODR4 TPR PRG4 OCLM GALNT11 PDC GALNTL5 MIR181B1 MIR181A1 MNX1 MNX1-AS1 LOC285889 NEK7 RNF32 RNF32-DT LINC00244 LMBR1 NOM1 UBE3C DNAJB6
RNF2 IVNS1ABP GS1-279B7.1 HMCN1 NIBAN1 RGS18 CFHR2 CFHR5 ZNF281 DDX59 KIF14 XRCC2 LINC01003 FABP5P3 PTPRVP PARP12 ACTR3B LOC100133091 AKR1D1 PRSS58 UBE2T MIR153-2 LOC100506585 HSPA7 GIMAP2
FCGR2C FCGR3B FCGR2B SLC13A1 RNF148 RNF133 POT1 LMOD2 TAS2R16 ASB15 IQUB CPA1 MIR335 MEST CEP41 MESTIT1 KLF14 CPA2 CPA4 CPA5 SSMEM1 TSGA13 MIR29A MIR29B1 COPG2
NDUFA5 LINC-PINT HYAL6P HYAL4 WASL PDIA4 KRABD3 ZNF467 SSPOP EZH2 MIR595 ZNF786 ZNF425 ZNF398 MKLN1 LGR6 SWT1 LOC154872 GPR37 ZNF746 ZNF777 ZNF767P SMKR1 TAS2R39 DDR2
KLHDC10 TMEM209 RNA5SP244 MIR183 MIR182 MIR96 UBE2H NRF1 TRMT1L ESYT2 MIR5707 NCAPG2 GCC1 FSCN3 PAX4 ARF5 MIR129-1 LEP ZNF800 MIR592 MIR593 TMEM178B GARIN1A LINC01000 KCP
LOC100130705 ATP6V1F IRF5 CALU OPN1SW CCDC136 FLNC IMPDH1 PRRT4 GARIN1B HILPDA METTL2B B3GALT2 CCNQP1 LINC00862 IGFN1 TMEM9 TNNT2 CSRP1 PHLDA3 LAD1 TNNI1 LRRC4 SND1-IT1 NAMPT
CDHR3 SYPL1 LEMD1-AS1 SLC60A1 ZBED6 MIR135B FMOD CDK18 SNRPE LEMD1 LOC284578 KLHDC8A OPTC ADORA1 KDM5B CYB5R1 ZC3H11A BTG2 BTG2-DT PCAT6 MYOG ADIPOR1 CHIT1 CHI3L1 PRELP
SNORA77 LAX1 LINC00260 TMEM183A LOC148709 MGAT4EP ATP2B4 RABIF PPFIA4 SLC45A3 ELK4 NR5A2 LINC00628 MDM4 PIK3C2B LRRN2 SRGAP2 PPP1R15B KISS1 GOLT1A ETNK2 REN NUAK2 TMEM81 AVPR1B
CNTN2 LOC284581 SLC26A9 PM20D1 RUMY1 RBBP5 RAB29 SLC41A1 NUCKS1 NFASC TMCC2 DSTYK PPP1R12B ATP6V0E2 SPAM1 ATP6V0E2-AS1 ZNF862 TMEM229A CFHR1 C7orf33 AASS PTPRZ1 FEZF1 FEZF1-AS1 CFHR4
ZNF783 ZNF212 ZNF282 LOC155060 VIPR2 LINC00689 SRPK2 LHFPL3-AS1 KMT2E-AS1 LHFPL3-AS2 RBM28 MGC27345 CCDC71L KMT2C MIR556 SPATA46 MIR4654 DUSP12 NOS1AP FCRLA FCRLB OLFML2B MGAM KIF21B ASCL5
CACNA1S KMT2E PNPLA8 ASTN2 DLD LRRN3 LAMB4 LAMB1 ATXN7L1 RINT1 EFCAB10 SOX13 LINC00303 EIF3IP1 IKBKE DPP6 CFHR3 CTSE CD1E CD1B OR10R2 OR10T2 OR10K1 OR10K2 CADPS2
SPTA1 WNT16 OR10Z1 OR6K3 FCRL1 CD5L LOC646268 MNDA OR6K2 OR6N1 OR6K6 OR6N2 OR6P1 OR10X1 OR6Y1 KIRREL1 KLHL12 PYHIN1 LINC01004 OR10J3 AIM2 FCER1A CADM3-AS1 IFI16 ACKR1
CADM3 FCRL6 DUSP23 CFAP45 OR10J1 UAP1 HBP1 CRP VSIG8 APCS SNHG28 SLAMF8 UHMK1 CPED1 ING3 C1orf226 OR10J5 PRKAR2B SH2D1B PIK3CG TSPAN12 CBLL1 SLC26A3 ORC5 FAM3C
TAGLN2 ZC3HC1 IGSF9 SLAMF9 DCAF8 PEA15 PEX19 NHLH1 CASQ1 LINC01133 KCNJ10 PIGM IGSF8 ATP1A2 KCNJ9 FCRL4 FCRL5 FCRL2 FCRL3 MIR181A1HG SMIM30 GPR85 POLR2J3 LOC154761 BCAP29
DUS4L SLC26A4-AS1 CUX1 MIR5090 MIR4467 ALKBH4 SLC26A4 LRWD1 POLR2J PRKRIP1 ORAI2 LOC100630923 SPDYE6 MIR4285 LOC100289561 SH2B2 EPHA1-AS1 CHCHD3 INAVA PKP1 GPR25 CAMSAP2 SPDYE2B SPDYE2 RASA4
SLAMF6 DNAJB9 THAP5 LINC02903 CD1A CD1C SND1 CD1D CTAGE6 FAM185A RELN IMMP2L FBXL13 LRRC17 DNAJC2 SLC26A5 PMPCB PSMC2 NAPEPLD RPL19P12 ARMC10 RHEX LOC440704 DPY19L2P2 ZNF277
TMEM168 TCAF1 LSMEM1 IFRD1 GPR22 COG5 SUMO1P3 VANGL2 NCSTN COPA PUS7 BRAF MYL10 PPP1R3A MUC12 TRIM56 MUC17 SLAMF7 VGF AP1S1 NAT16 SERPINE1 MIR4653 MOGAT3 CD84
SLAMF1 IFT22 PLOD3 FIS1 ZNHIT1 CLDN15 DOCK4 ACTR3C CES1P1 MYBPH SDHC CFAP126 LY9 MPZ NIT1 KLHDC9 B4GALT3 PFDN2 UFC1 DEDD USP21 PPOX ADAMTS4 FCER1G TOMM40L
MIR5187 APOA2 NDUFS2 NR1I3 ARHGAP30 USF1 NECTIN4 TSTD1 ITLN2 F11R CNTNAP2 ITLN1 SAMTOR RPL31P11 KCND2 GRM8 DYNC2I1 GNG11 TFPI2 GNGT1 BET1 DLX5 SEM1 DLX6 DLX6-AS1
MIR3666 MDFIC HEPACAM2 AGFG2 ACHE PTCD1 BUD31 SAP25 LRCH4 PCOLCE-AS1 FBXO24 ZNF789 MIR93 MIR106B MCM7 MIR25 UFSP1 SRRT TRIP6 EPHB4 SLC12A9 ZKSCAN5 ZNF394 ZBED8L CPSF4
ATP5MF-PTCD1 ATP5MF AP4M1 TFR2 PCOLCE MOSPD3 ACTL6B TAF6 PMS2P1 SPDYE3 TRAPPC14 ZNF655 SPACDR CNPY4 GAL3ST4 MEPCE MIR5692C2 CYP3A43 PPP1R35 CASTOR3P TSC22D4 STAG3 MBLAC1 NYAP1 ZCWPW1
MIR4658 CYP3A7-CYP3A51P CYP3A4 LAMTOR4 COPS6 GJC3 TRIM4 AZGP1P1 OR2AE1 AZGP1 CYP3A5 CYP3A7 PILRA PILRB TMEM225B GNB2 ZSCAN25 PVRIG GIGYF1 POP7 GPC2 ZNF3 ZKSCAN1 ZSCAN21 PEG10
PCP4L1 CD244 LMTK2 MGC72080 BHLHA15 CTAGE15 ASNS TAC1 TCAF2 TECPR1 BRI3 CD48 MIR489 VPS50 MIR653 MIR4652 CALCR COL1A2 CASD1 SGCE PLEKHA6 SDHAF3 FOXP2 SAMD9L PDAP1
LOC100506136 ZAN ARPC1B ARPC1A MYH16 EPO NPTX2 TMEM130 MIR3609 BAIAP2L1 LSM8 ANKRD7 CDK5R2 CHPF MIR3132 ASIC4 MIR4268 WNT6 WNT10A KPNA7 ASB4 PON1 PON3 PON2 PDK4
DES GMPPA SPEG ABCB6 TES ANKRD44 DYNC1I1 MIR5702 TFEC CYP27A1 PRKAG3 MIR3131 CRYBA2 CFAP65 IHH LOC100129175 FEV LINC00608 MIR375 TMEM198 DNPEP SLC4A3 MIR4439 ATG9A H3P6
CTTNBP2 CFTR CAV2 CAV1 ST7-OT3 ST7-AS2 WNT2 ASZ1 SMURF1 NHEJ1 SLC23A3 MIR591 NYAP2 ZFAND2B RETREG2 CNPPD1 ATF6 CNOT9 RHBDD1 LOC646736 RESP18 TTLL4 KCNE4 STK36 RNF25
PLCD4 ZNF142 BCS1L CXCR1 ATP1A4 COL26A1 COL4A4 GPBAR1 AAMP MIR153-1 STK16 DNAJB2 GLB1L PNKD ANKZF1 PTPRN TUBA4A TUBA4B CATIP TMBIM1 ARPC2 OBSL1 TRRAP INHA STK11IP
CAPZA2 ST7-AS1 ST7-OT4 PPP1R9A WDFY1 SCG2 MRPL44 AP1S3 SERPINE2 FAM124B SLC25A13 SLC11A1 VIL1 CTDSP1 MIR26B USP37 MIR5703 IRS1 CXCR2 CUL3 SMARCAL1 ST7 MFF CXCR2P1 RUFY4
TNP1 IGFBP2 RPL37A IGFBP5 AGFG1 SLC19A4P CCL20 LYN SPHKAP SGPP2 MET COL4A3 TGS1 EPHA4 SLC19A3 TNS1 FARSB LHFPL3 ACSL3 ARHGEF35 MOGAT1 GRM3 ELAPOR2 TEX47 PTH2R
DAW1 MIR4776-2 MIR4776-1 TMEM243 DMTF1 TP53TG1 CCDC140 LINC01963 SRI STEAP4 CROT RUNDC3B BARD1 SLC25A40 ABCB4 DIRC3 LOC100130451 IKZF2 CYP20A1 ICOS CD28 CTLA4 PAX3 MARCHF4 TMEM169
XRCC5 CARF DBF4 MREG PECR FGL2 MAP2 UNC80 RAPH1 ABI2 CPS1-IT1 FZD7 PIKFYVE ABCB1 SUMO1 PMS2P5 STAG3L2 GTF2IRD2 NCF1 CCDC146 ABCA12 VWC2L-IT1 ORC2 NIF3L1 FOXRED2
TXN2 MYL1 RPE IDH1-AS1 IDH1 ACADL KANSL1L SPDYE7P LANCL1 GSAP FN1 EIF3D CPS1 CASTOR2 NSUN5P2 MIR3914-1 MIR3914-2 NCF1C GTF2IRD2B RCC1L LINC00607 WDR12 NBEAL1 METTL27 CLDN4
LIMK1 CLDN3 ABHD11 BICDL3P MIR4284 POM121 CASP8 TMEM270 ELN VPS37D FLACC1 SNORD70 ATIC YWHAH MLXIPL TBL2 BCL7B YWHAH-AS1 ZNF804B VWC2L EIF4H FZD9 MIR590 BAZ1B RFPL2
SLC5A4 GALNT17 CLK1 PPIL3 LAT2 CCNYL1 MIR4775 FZD5 RFC2 PLEKHM3 CRYGB CRYGC CRYGD CRYGA LOC100507443 GTF2I APTR CCL26 RHBDD2 MIR4651 PTPN12 SNORA14A CCL24 RSBN1L TMEM120A
POR LOC100507140 BZW1 MDH2 AOX2P DYTN LOC200726 CPO MIR3130-1 MDH1B MIR3130-2 FASTKD2 STYXL1 AP1B1P1 STAG3L3 NCF1B SLC5A1 FBXO7 CACNG2 TIMP3 TMEM237 ALS2 STAG3L1 TRIM74 TRIM73
FKBP6 NSUN5P1 RABL2B STX1A DNAJC30 BUD23 SPDYE5 SNORD11 SNORD11B POM121C STRADB TRAK2 RFPL3S RFPL3 RTCB LOC339666 SSTR3 BPIFC IL2RB C1QTNF6 RPL13AP17 TMPRSS6 CASP10 SPATS2L CLIP2
METTL21A CREB1 ZDBF2 CMKLR2 EEF1B2 SNORA41 SNORD51 SHISAL1 CRB1 ZBTB41 TMEM60 PHTF2 RAC2 LINC00207 SGSM3 ADAM23 MIR2355 KLF7 MIR548F2 ADAM22 NUP50-DT RTL6 MIR3909 TOM1 HMGXB4
IFT27 PVALB NOP58 MPP4 CDK15 HMOX1 PISD PMS2P3 APOL3 APOL2 INO80D NDUFS1 GTF2IRD1 SAMM50 TRIM50 IL12RB1 PNPLA3 CSF2RB NCF4 LINC00229 PNPLA5 CFLAR-AS1 NDUFB3 CFLAR LHX9
C1orf53 GTF2IRD2P1 NSUN5 PARVG MAST3 DENND1B SBDSP1 MPPED1 RASD2 EFCAB6 APOL5 MB PRR14L EFCAB6-AS1 NUP50 LL22NC01-81G9.3 KIAA0930 MIR1249 HYCC2 NOL12 CIMIP4 TST MPST KCTD17 SFI1
APOL4 APOL1 SULT4A1 CATSPERT DEPDC5 MCAT BIK GCSHP3 SATB2-AS1 MAIP1 TYW5 C2orf69 FTCDNL1 SACK1F LOC100130899 PARVB MIR4764 PHETA2 NAGA CYTH4 LGALS1 ELFN2 SYT2 APOL6 CDC42EP1
LGALS2 PHF21B TTLL12 SH3BP1 MIR33A PDXP TTLL1 PACSIN2 ISX SATB2 ADSL MIR659 MIR658 TSPO MCHR1 ANKRD54 GALR3 DTX2P1-UPK3BP1-PMS2P11 MYH9 GRAP2 LARGE-AS1 EIF3L SMDT1 NDUFA6 CFH
ACR RNY4 ENTHD1 UPK3A CHADL GNAT3 SYN3 MCM5 ST13 MIR4766 TNRC6B MAFF MFNG CARD10 ARFGAP3 GGA1 LINC00898 ATP5MGL H1-0 GCAT SIRAL2 TRIOBP MIR1281 CALN1 NRP2
WBP2NL DNAJB7 PHF5A TOB2 RBX1 MIOX ADM2 SBF1 MIR4534 SOX10 LMF2 NCAPH2 POLR2F ARSA NFAM1 CBX7 SCUBE1 SEPTIN3 FAM117B PDGFB PPP6R2 LOC284933 RIBC2 SMC1B RNU12
ATF4 RPS19BP1 CACNA1I CCDC134 MTHFSD FOXL1 FOXC2 FLJ30679 CYB5R3 A4GALT DENND6B MIR4762 POLR3H SHANK3 EP300 ACO2 FBLN1 SCO2 APOBEC3D CDPF1 C22orf23 MICALL1 PMS2P9 APOBEC3C L3MBTL2
APOBEC3H HDAC10 MAPK11 MAPK12 PLXNB2 CSDC2 PMM1 SEMA3C XPNPEP3 SMIM45 TEF TNFRSF13C LOC100506472 TAB1 SNORD43 RPL3 SNORD83A SNORD83B SNORD139 MGAT3 SHISA8 ATXN10 CPT1B CHKB-CPT1B DNAL4
SYNGR1 MIEF1 MIR3201 SUN2 TOMM22 JOSD1 APOBEC3A CBX6 NRCAM GTPBP1 MRTFA NPTXR TMEM184B CENPM MAGI2-AS3 GNAI1 HGF C22orf46P WNT7B SLC16A8 PICK1 CELSR1 GTSE1-DT TTC38 PKDREJ
TYMP OGFRP1 TCF20 ARHGEF5 RANGAP1 FAM227A CBY1 TRMU GTSE1 MAGI2-AS2 RBFOX2 SLC25A17 SNU13 APOBEC3G APOBEC3F POLDIP3

Low copy number (655):
RFX8, NGF, ICAM4, ICAM5, FAM245A, NUTM2D, ADGRA1, SDHA, CCDC127, LOC729737, WASHC2A, TEPSIN, NDUFAF8, MIR1250, MIR338, MIR3065, MIR657, FAM238C, MINPP1, MIR4678, NUTM2A, NRG3, SLC25A18, CEP131, SIK3-IT1,
SFTPA2, PAPSS2, CCNQ, B3GAT1, PVALEF, FFAR3, AMPH, LOC100506274, CYS1, KLF11, OR2J2, LOC388942, LINC02898, GRHL1, SIK3, MIR3125, RDH12, SLC66A3, LINC00570, ATP6V1C2, PDIA6, KCNF1, RNASEH1, ADI1, TRAPPC12,
RNASEH1-DT, ODC1, SNORA80B, PKDCC, PLD5, MIR4261, RRM2, NTSR2, MIR4262, TDG, MIR3652, HSP90B1, UQCC6, GLT8D2, TRIB2, LOC100506474, GRASLND, LINC00487, ZFYVE26, LOC400940, SOX11, LINC01304, LINC00842, E2F6, CIMIP5,
MIR4429, LINC01249, CREB3, TPM2, TLN1, CA9, RGP1, MSMP, NPR2, GBA2, HINT2, FAM221B, SPAG8, SIT1, CCDC107, ARHGEF39, RMRP, TMEM8B, SPAAR, OR13J1, HRCT1, TESK1, MIR4667, CD72, OR2S2,
CIMIP2B, MYT1L-AS1, PXDN, RPS7, COLEC11, DCAF12, ID2, KIDINS220, IAH1, ITGB1BP1, CPSF3, LOC151484, GPR55, ATP8B5P, H3C13, FCGR1A, LPIN1, LOC151475, CAB39, RSAD2, PARGP1, SILC1, ROCK2, FLJ33534, GREB1,
SPATA31F2P, UBAP1, DNAJB5, ATOSB, VCP, STOML2, PIGO, FANCG, PHF24, SPATA31G1, SPATA31F1, CCL21, CNTFR-AS1, CCL27, CCL19, IL11RA, MIR5009, SPMIP6, MYORG, NUDT2, MBOAT2, ADAM17, PARG, SNORD121A, YWHAQ,
SGCD, OGDHL, C10orf53, SNORD82, SNORD20, SNORA75, B3GNT7, PSMD1, HTR2B, C2orf72, MIR1471, COPS7B, LINC00471, NPPC, PDE6D, PTMA, TEX44, BEND3P3, NPY4R, SPATA3-AS1, SPATA3, SMARCA2, NCOA4, MSMB, AGAP7P,
BAIAP2, NFX1, SPINK4, BAG1, AQP7, CHMP5, RPP25L, SIGMAR1, CMPK2, DNAJA1, SMU1, ACP1, GALT, UNC13B, KIF24, DNAI1, ENHO, FAM219A, MIR4777, ARMC9, NUCLEOLIN, CCIN, GNE, RECK, SLC16A14,
FAM170B, TMEM273, PGBD3, DRGX, SLC18A3, MIR4294, C10orf71, VSTM4, RPL13AP5, LRRC18, TMEM26, MAPK8, OR2T3, SUGT1P1, ANKRD18B, ITM2C, RTKN2, RNF144A, AQP3, MRLN, TMEM18, LINC01115, ALKAL2, B4GALT1, PRSS3,
ANXA2P2, PTENP1, ADO, EGR2, UBE2R2, PLPP4, ECEL1, LINC01553, ALPP, TTC41P, FAM133CP, CISD1, RNF38, CLTA, EML4, HJURP, SPP2, MSL3B, NEU2, FAM170B-AS1, CDK1, ARL4C, ERCC6, CABCOCO1, NOL6,
LOC100286922, ZWINT, DCTN3, ARID3C, MIR3924, SH3YL1, TPO, NOL10, NRBF2, KLLN, ATAD1, ALPI, CHRND, CHRNG, EIF4E2, TIGD1, MIR5001, ECEL1P2, JAK2, HPCAL1, NMUR1, TFAM, FBXO36, SP140, SNORC,
SCARNA6, SCARNA5, SAG, APTX, WDFY4, MELK, UGT1A1, SGCZ, RUSC2, ANXA2P3, OR4F5, GDF10, MIR125B1, BLID, CNTFR, TBCEL, PHYHIPL, SP100, PTEN, UBAP2, EFHD1, MTRNR2L5, LOC441666, DNAJB3P, LOC439994,
UBE2D1, IPMK, MIR4475, MIR4540, USP40, KCNJ13, GIGYF2, ATG16L1, TRIP12, DKK1, MBL2, OR2T2, ACTR3BP5, LINC00999, GDF2, ADAMTSL3, LINC00298, RHOBTB1, SHLD2P3, ZNF33B, CCDC82, JRKL, MIR1260B, GLIPR2, COPS8,
SP110, DGKD, NGEF, BMS1, RHD, PRKG1-AS1, ACKR3, LINC00839, MIR100HG, A1CF, MIR5100, ASAH2B, SEPTIN7P9, REEP3, TMEM215, FAM13C, CFL1P1, ZNF37BP, GBX2, FXYD6, UGT1A8, UGT1A3, UGT1A6, UGT1A7, UGT1A5,
UGT1A10, UGT1A4, UGT1A9, TAF1L, TECTA, LINC00299, FAM110C, SLC16A9, HNRNPA1P33, ZNF488, HSF2BP, TLCD5, HSD17B7P2, ACOT1, IZUMO1R, ASB18, DRC11, ZNF239, ZNF485, ZNF32-AS3, ZNF32-AS2, ZNF32-AS1, ZNF32, ZNF487, CSGALNACT2,
INPP5D, GRHPR, ZNF623, MIR4491, FXYD6-FXYD2, FXYD2, ZFAND4, EBLN3P, CCDC6, ARID5B, BICC1, LOC100130539, POU2F3, MIR4476, CXCL12, JMJD1C-AS1, ALPG, PRSS56, HEPHL1, JRKL-AS1, ANKRD49, MRE11, GPR83, FXYD4, LOC100129055,
ZNF33A, LINC00619, HNRNPA3P1, DIS3L2, LINC00841, ANKRD30BP3, RSU1P2, MIR3156-1, ZNF22-AS1, ZNF22, DEPP1, RAB17, PRLH, OR13A1, RYR3, SFTPA1, OR6M1, POU2AF1, MTMR2, KDM4D, CWC15, SRSF8, KDM4E, LINC01107, RBM44,
SLC36A4, CTSLP2, VSTM5, MED17, MYT1L, ZNF25, PANX1, COL6A3, RASSF4, MIR1296, TOMM5, ZBTB5, AGAP6, TMEM191B, PI4KAP1, MTNR1B, TRMT10B, EXOSC3, RIMBP3, ASB1, IFT54, HES6, LOC643387, PER2, ESPNL,
LOC151174, SCLY, FLJ43879, SNORA32, SNORA40, SNORA8, SNORA1, SNORA18, SNORA25, SCARNA9, MIR1304, SNORD6, SNORD5, TAF1D, CENPS, CENPS-CORT, CORT, PGD, TRPM8, TMEM72, DNER, ZNF37A, HNRNPF, AMOTL1, TZMP1,
TOPORS, NDUFB6, FBXO10, BACE1-AS, BACE1, CEP164, FRMPD2, PID1, DOCK1, RPL23AP64, FOXR1, ILKAP, KLHL30, ZNF365, POLR1E, MIR2467, RNF214, BKGD, CEP295, VPS11, C2CD2L, HMBS, H2AX, DPAGT1, HYOU1,
SLC37A4, TRAPPC4, RPS25, MIR3656, CENATAC, TAF1B, SYT15, GPRIN2, ZNF33BP1, RBP3, MIR4441, SESN3, ZNF248, TWIST2, MIR4269, NLRX1, ABCG4, NHERF4, HINFP, SOX5, ALOX5, MTRNR2L7, LINC00840, TIMM23, FAT3,
DEUP1, RIGI, PCSK7, LOC100652768, TAGLN, RNPEPL1, MIR149, PP14571, UBE2F, RAMP1, MGC16025, DRC12, ACO1, FRMPD1, TMEM72-AS1, FAM95C, SLC25A51, ENDOD1, SIDT2, LOC150935, MAB21L4, AGXT, CAPN10, DUSP28, SP140L,
UBE2F-SCLY, EYA2, MIR4440, LOC200772, CSTF2T, ARHGEF12, SLN, ZCCHC7, GRAMD1B, ALDH1B1, IGFBPL1, RIMBP2, TUBB8, FAM201A, TMEM225, ASAP2, ARHGAP42, DCAF10, SMCO4, MCAM, GPR35, GPC1, LINC00869, SEPTIN14P20, MLPH,
MIR605, MIR34C, LAYN, HOATZ, MIR34B, COPS9, STK25, PAFAH1B2, PRR21, OR6B2, OR6B3, SEPTIN2, MTERF4, ANO7, SH3BP4, CBL, ELK2AP, RPL23AP7, ANKRD18A, FAM138A, CEP126, RTP5, PDCD1, OTOS, BOK,
ANGPTL5, MIR4786, HDLBP, SPATA31A3, FAM74A3, APOA4, PPP1R7, DDX10, RAD51B, CFAP300, NEU4, FZD8, MIR4683, MAML2, RASGEF1A, ITGB1, BTG4, ATG4B, THAP4, FDXACB1, CRYAB, DIXDC1, C11orf52, DLAT, HSPB2,
HSPB2-C11orf52, GAL3ST2, ALG9, PPP2R1B, ZNF658, NPAT, AQP12A, AQP12B, POTEA, APOC3, APOA5, ZPR1, MIR3920, CHRNA6, THAP1, MIR4469, D2HGDH, GJD4, TM2D2, HTRA4, LRRFIP1, CFAP68, ANK3, SENCR, KCNJ1,
SIK2, MMP3, WTAPP1, POGLUT3, ANKMY1
